Organism: Homo sapiens
Source: Harmonizome dataset TISSUES Text-mining Tissue Protein Expression Evidence Scores (part 1 of 2)
Set type: tissue
Association: protein-tissue associations from automated text-mining of biomedical literature
Measurement: association by text-mining

Genes (3393):
MPO, TNF, ITGAM, IL1B, CXCL8, CSF2, ICAM1, CCL2, CD4, DECR1, ELANE, C5AR1, IL6, TLR4, SELP, CTSG, CRP, SELL, TLR2, SELE, VCAM1, CCL3, CCR2, LTF, CXCR2,
CSF3, CD34, PRTN3, F3, CD86, ALB, IL1A, IL10, LYZ, CD68, ITGAL, SOD2, CD83, MMP9, CXCL1, FCGR1A, CAT, CD80, SCARB1, CD36, SCARB2, CR1, IL2, CD40, CCR5,
CXCR1, IL4, CXCL10, CCL13, GUSB, CD79A, CXCL5, FN1, IL3, IFNA1, FPR1, CD40LG, APOE, S100A9, TGFB1, CEACAM8, CD163, CXCL2, EDA, SELPLG, PCLAF, ALOX5, CD19, CSF1R, MYD88,
FPR2, ACP3, ITGB2, CCR1, BPI, FCGR2A, ALPL, ALPG, ALPP, NFKBIA, CCL5, PLA2G1B, CARD17P, S100A8, AKT1, ITGA4, FUT4, CD33, MMP8, IL1RN, ABCA1, CX3CR1, CCL4, PTGS2, ANXA5,
HMGB1, CYBA, RAC2, CSF1, HLA-C, NCAM1, CCL8, CAMP, TREM1, RNASE3, IL17A, PLG, SERPINA1, JUN, TLR9, CASP3, MRC1, FCGR3A, TNFRSF1A, CYBB, CD177, SYK, TLR7, CD14, TLR3,
CXCL9, CSF3R, AZU1, BCKDHA, STAT1, CD69, EPX, STAT3, PPARG, CD209, FCGR3B, MMP2, HMOX1, TIMP1, CCR3, NOS2, LDLR, CCR7, HP, HPR, MMP1, LBP, RAC1, IL2RA, PPBP,
ESAM, RAC3, TSPO, MIF, CD44, INS, NLRP3, TFRC, CD276, TNFRSF1B, SRC, GOT2, CXCL12, GOT1, CD63, GJB6, ANXA1, CCL7, C3, SLPI, LTB4R, ICAM3, S100A12, GPX1, HLA-B,
FASLG, HCK, CXCL6, CSN1S1, PIGA, GPX4, TF, GPX5, HBA2, HLA-DRB1, PF4, ABCG1, CCL22, HBA1, B3GAT1, CD47, CCL20, TLR1, IL13, PDE4A, TLR5, SERPINC1, KNG1, CXCR3, TLR8,
APOB, FTH1, ITGA2B, OLR1, FTL, PLAU, NOD2, CX3CL1, CD38, IL5, LTA, VEGFA, SEBOX, PTAFR, JAK2, MAPK14, LCN2, FOXP3, CD55, PNN, CCL18, CCL4L1, CCL4L2, FGR, THBD,
CD1C, PTPRC, FCER2, LY96, VWF, DEFA3, APOA1, LYN, CD58, CCL17, DUOX1, TAC1, SERPINB1, MEFV, LPA, HLA-A, AGER, ACE, LGALS3, F2, CD59, B2M, NELFCD, PLA2G4A, MMP12,
ITGAX, SIRPA, TNFSF11, IL18, CLEC7A, NOS3, DUOX2, SFTPD, NCF1, MAPK8, CCL19, HSPA4, NOX1, CEBPE, ADA, IDO1, CD5, F7, SPP1, CADM1, FCGR2B, IFNB1, DNTT, FLT3, THY1,
REL, BAX, NCF1C, CCL11, SPN, SERPINE1, PPARA, TYROBP, TLR6, CALM1, IL15, PRF1, CTRL, CALM3, CTSK, CALM2, THPO, TNFSF10, TFPI, IRAK1, RELA, NCF2, CCR6, LAMP1, IFNG,
TRAF6, PLAT, SPI1, CTSB, SLC37A4, SPG7, P2RX7, CDC42, RGMA, KLK8, CXCL11, MMP3, CTSS, F2R, IL23A, SAA1, NR3C1, PARP1, NFATC1, CMA1, CCL15, ITGA5, KAT5, ARG1, CFP,
IRAK3, SOAT1, CCL21, NOD1, ICAM2, STAT6, FOS, IL1R1, ITGB3, HSPD1, SOCS3, ADAM17, PLAUR, LTA4H, MAPK3, CTSD, HSH2D, SIGLEC9, PIK3CG, MMP7, SLC11A1, CD1B, CSF2RA, SERPINB2, CXCL3,
LEP, PTGS1, CCL23, POMC, TNFRSF11B, LMNA, TNFSF13B, PTGDS, CD52, IRAK4, PI3, TXN, RETN, CXCR4, INSR, CASP8, CP, PLA2G2A, FGF2, IL12B, CXCL16, LPO, BTK, NT5E, EGR1,
EDN1, DNAH8, FCN1, GZMB, NOX4, RELB, C3AR1, CTSC, PDGFB, FPR3, AIF1, VNN2, PTPN3, MERTK, CD9, G6PD, CCL1, HAVCR1, NLRC4, CHIT1, MFGE8, PTPN11, PCNA, CTLA4, NPS,
APOH, MBTPS1, TIMP2, FLT1, LPL, ERVW-1, PGF, IRF1, VAV1, IRF3, DEFB4A, NAAA, IGF1, CCR8, G6PC3, CDH5, ACOT1, F12, CMKLR1, RNASE2, F2RL1, ADGRG6, MON2, GP1BA, PLA2G10,
CD46, CD1D, BCL2L1, CD93, TBX21, PADI4, CFTR, IFNA2, MMP25, CFI, GSR, ACTG1, CCL3L1, RNASEH2A, KLKB1, F8, HLA-G, NOXO1, TP53, CALCA, THBS1, VDR, NOX5, CALR, AOAH,
GGT1, HBEGF, MGAT4C, CD7, MAPK10, OSM, C5AR2, HAX1, GNA15, CALCR, BSG, MGAM, PLA2G7, TRIM37, GNA11, ACTB, ITGAE, TAT, ITGAD, MME, CEACAM3, SIGLEC7, TACR1, SCARF1, LOX,
PTPN12, PXN, GSN, IL10RA, IL32, KITLG, IL34, GCA, MBL2, APCS, CD22, CXCL13, SIGLEC14, GBA1, CYGB, FCN2, PDGFRB, PTPRD, MYH9, NOXA1, CEACAM1, ITGA2, JAK1, RAP1A, C1S,
ADSL, PDE4B, LAMP3, MBP, CD48, IKBKB, TIRAP, MMP14, PROS1, WAS, GSTA1, MMP13, NOX3, PROCR, TYK2, LCA10, CD53, GAPDH, ALOX15, IL11, CASP9, PCDH8, IL6R, GSTA4, RDH11,
ANPEP, GLB1, GSTA3, GFI1, INPP5D, GSTA2, CLEC5A, HMGCR, CCL24, MUC5B, MTOR, ADGRE5, NFAT5, IFNAR2, GC, SERPINF2, TNFSF9, CREB1, NAMPT, PSMA7, NCF4, LSP1, HAMP, GPR135, NFKBIB,
CHI3L1, JMJD6, C5, DEFA1B, RIGI, NR1H3, OAT, APOBR, IL7R, TSLP, XDH, IL7, DEFB1, PLIN2, FUT7, DEFA1, MNDA, HPX, C1R, LAMP2, SOD3, CD74, CLEC4E, CCN2, MSN,
C4A, EGFR, ADORA2A, MIR146A, RARRES2, G6PC1, IRF5, CFH, HDAC7, MAFB, CAV1, OSTC, DEFA4, CXCR6, COL17A1, AFF2, ANGPT2, LECT2, PON2, MAPKAPK2, IRF7, F10, TBXAS1, ATR, PPIA,
PSMC6, CFB, HLA-E, DEFB103A, TGFB2, ST8SIA2, CD2, LAIR1, LGALS1, IFNGR1, CLEC4C, ACAT1, PGLYRP1, MYLK, IRF8, RARS1, GP9, LCK, SAG, BCR, PON1, CD27, ACKR1, AAAS, IL33,
SAR1A, LTC4S, IL16, CD81, DEFB103B, PTH, PROM1, RAG1, SCGB1A1, UMOD, RAP2B, LGALS9, SLC25A30, MST1R, CARD9, TRPM3, OCLN, XCR1, HSPA1A, HIF1A, PTGER4, KDR, GMPS, MSR1, LILRB1,
TADA1, H3-7, P2RY2, VIP, ZC3H12A, HRH2, CYSLTR1, SOCS1, SERPING1, SLC44A2, MX1, IFNA17, H3-3B, H3-3A, CD200R1, CCNT1, HDAC11, NEUROD1, DOCK1, EPO, DNM1, LILRP1, EDNRA, PLPP6, GPR32,
GATA2, HSP90AA1, ANGPT1, IL22, ANXA2, ARHGDIA, RAB1B, GZMA, LAP3, NLE1, PIK3C2A, NFE2L2, RBP3, ADGRE2, ARF3, ADRB2, RPS19, DPP4, RARA, FGF1, HPSE, IFNA21, GUCY2C, SPHK1, CD24,
SERPINB6, NPR1, STAT4, ADCY2, SERPINA4, NGF, FCN3, SAMHD1, CYP4F3, FER, HMGA2, CST3, ANG, MOG, IFNAR1, CLEC6A, MPL, IL17RA, CEACAM6, PTGIR, MAP2K3, FCER1A, LEPR, KLRB1, HVCN1,
ADGRE3, CISH, LGALS7, TJP1, LBR, F13A1, MLANA, ESR1, PLD2, CCL16, SFTPC, SCG2, GAS6, DCT, MAF, COX5A, DNASE1, CD200, CTSA, CDH1, RAB27A, EZR, PLCG2, NLRP1, FLOT1,
PGM1, CLEC4A, JAM3, VCL, FSCN1, LIM2, SIGIRR, IL20RB, CYSLTR2, KLRK1, JAK3, IMMT, F5, AMBP, CD6, GATA3, F11R, ADORA3, GPR84, CPN1, CETP, AXL, COG2, SDC4, CD300A,
C1QBP, XCL1, CXCL14, LY75, PMEL, ZHX2, SAA2, HRAS, DEFB104B, BCL2, MAPK1, LILRB4, ADGRE1, RAG2, TIMP3, MUC1, SRGN, HDC, HDAC9, CDA, IL1R2, TNC, MIR223, CIITA, GFAP,
SDC1, RIPK2, CTSL, TRPV1, GABARAP, ATP12A, ATP4A, CD8B, DCSTAMP, FCAR, CLU, HECA, HRH4, NBPF10, IL27, ROMO1, FCER1G, CBL, YME1L1, SMAD3, OSGEP, PLEK, HLA-DRB4, SLAMF1, ITIH4,
RHD, DYNLRB1, SBDS, SLC25A16, TPT1, CD180, PTGES, PTGDR2, MYB, BST1, BCL2A1, SDC2, ERBB2, IL2RG, LUM, CEL, ADAM8, CCR4, RHCE, ANXA3, FERMT3, AIRE, TNFRSF6B, SMAD2, CCL14,
ALOX12, CA2, IL4R, KLK1, PDXK, FBXL20, GRB2, LMX1B, RFC2, MAPK9, DLL1, LILRB2, FFAR2, VIL1, CAVIN2, CD37, TCHH, NBPF8, FABP4, KRAS, NCR1, TNFRSF12A, STX2, CD28, OSCAR,
SPTA1, TREM2, AGTR1, HAND1, LILRA2, VASP, VIPR1, PLTP, MB, EML1, P2RY11, PPAN-P2RY11, ANXA4, HOXB8, NDUFAB1, PLA2G5, IGHV3-30, SMPD1, RDX, WT1, IL20RA, PTPN6, PDE4D, ALOX5AP, MADCAM1,
CD151, CCT4, LARS1, PTEN, RAB5A, CYP27B1, SIGLEC8, PLSCR1, CLDN5, STAB1, SP1, TET2, ISG20, TLR10, BCL2L11, CDAN1, ODC1, TNFAIP3, REN, MYC, LPCAT2, CDKN1A, BGLAP, UBAP1, CD300LF,
IL19, CEBPB, TTR, GLG1, IRAK2, PAK1, ALCAM, HRH1, HLA-DMA, MMP10, MRAP, SIRT1, GSTM2, ATF3, ACP2, HLA-DPB1, STAT2, ARL6IP5, ARF1, NOS1, P2RY6, ENO2, MAP3K8, NCEH1, BIRC3,
ENO1, TGM2, GRK2, MICA, LCAT, S100B, TNFRSF14, TNNI3, PVR, MAPT, SIGLEC1, GNLY, NKX6-2, RIPK1, AP3B1, AIM2, SEMA7A, VSTM1, P4HB, PROK2, CD1A, SMUG1, XIAP, ADAM10, HBE1,
KIR2DL2, ADO, BEND3, ALK, EEA1, TNFSF4, PHB2, APOA2, PLIN1, TMSB4X, GCLM, TNNT2, APOBEC3G, GYPA, SERPIND1, ROCK1, DYSF, CD1E, CCL26, PML, CDK9, ADGRB1, SIL1, TIA1, CD244,
GTPBP6, CACNA2D4, GRN, TOLLIP, CPM, AHR, EPHX2, ATF2, LTB, TBXA2R, SLC6A7, SLC2A1, IL18BP, HAVCR2, DNM2, JAGN1, PADI2, KLF2, GCG, VPS13B, SST, TYRO3, SREBF2, CDKN2A, MCAM,
TRAC, HDAC2, CPB1, HSF1, CRH, MASP2, MAP2K1, HSPA8, NPHS1, GCLC, CD226, GJA1, MAEA, IL33R, DEFA5, SFTPB, GGT2P, GSTM1, PGK1, UTS2, MDK, HRG, GYPC, VIM, PPARD,
SOS1, P2RY14, PSTPIP1, CERK, CLEC3B, LIPE, SRI, ITGB7, LPCAT1, MST1, NR4A1, ZBTB46, NFKB1, PTK2B, CNR1, CYTH1, CRKL, LAIR2, MKI67, ABCB1, APP, CD99L2, MITF, IRF4, PPP1R14A,
PLD1, PKM, TRPM2, RUNX1, ITGB1, PSMD3, PRDX6, DCLK3, OR10A4, CPB2, ORM1, NTN1, ADM, ZNF175, ITGB6, EGR2, ZSCAN1, HCAR2, CARTPT, SERPINH1, QPCT, MZF1, FYN, TOP1, VPS45,
AGT, PILRA, STING1, SMARCA2, S1PR1, PGLYRP4, MARCKS, IRF6, TIMD4, CD274, IL26, PTPA, CD8A, A2M, AKR1B1, RRM1, LYVE1, PPIG, ATM, CTSE, HOXA10, AOC3, NR3C2, CKLF, FSCN3,
MLX, F2RL3, BST2, MARCHF1, SLC5A7, ABL1, GYPE, IL17RC, ELMO1, CYCS, PLAA, BMP7, CPA6, PCGF5, WDR76, PNP, FES, IRF9, FSCN2, NLRP12, HAS1, KLRC1, GPI, SLC11A2, PHYH,
ITGB8, NPTN, KRT16, IL12RB1, TNFRSF18, NAA50, SLC37A3, C2, ATG16L1, UNC13D, MRPS7, GLS2, NDUFA5, DCN, TYMP, MET, PRDX5, NEXN, ARF6, DGKD, RNASE1, EIF2AK3, TNFSF8, FCGR2C, IL31,
VCAN, ANTXR1, IKBKG, CYP4F2, ARRB1, BMP2, HBB, GIT2, KLRD1, CYP1A1, IL9, S100A7, PDE7A, MSRA, CLC, PFN4, RPS6KB1, NSL1, PTPRN2, IFIT3, F9, ITGA6, DOCK2, RETNLB, PLA2G6,
TYR, CHID1, CD84, PANX1, SMPD2, IL13RA1, SERP1, ATIC, TRAF3IP2, PGLYRP2, PKN1, GHRL, SH2D1A, ENG, ARAP3, CSTB, ASAP2, RAPGEF3, VEGFC, CXCL17, LILRA6, COL7A1, CAST, CUX1, GSS,
GPBAR1, MMD, IFRD1, HAUS3, KMT2A, DDIT3, CREBBP, PYCARD, IL22RA1, IFNL1, STX4, IGBP1, IFI16, FGF7, CXCR5, MAGEA3, C1QA, H2AC20, ITGB4, PRL, H2AC18, H2AC19, CES1, PIKFYVE, SLC37A2,
IFT122, LRRC23, COL1A1, ASXL1, NOMO1, PROC, CFD, LATS1, ELAVL1, ARHGAP25, RORC, PFN1, ISG15, VAV3, NLRP6, WAPL, LTBR, LITAF, NRP1, KRT18, DOCK5, BOC, SLC17A5, MED28, PRNP,
IFIT2, CANX, CLEC10A, TRAF1, RGS1, EPOR, FOSL1, CD302, APOC3, TNFRSF8, GADD45B, CD70, RAPGEF1, PTGDR, NOTCH1, SKAP2, PRDX1, PLCG1, S100A4, NAGA, INPP5J, SPARC, IL18R1, GBP1, STAT5A,
CHRFAM7A, LMAN1, AFP, M6PR, MYO1F, HAND2, ACKR3, PFN2, IRGM, SERPINB9, SERPINA2, FCGRT, IL22RA2, ENTPD1, XKR8, DAPK2, PLCB2, LRPAP1, MAPK11, BIRC5, MATK, AR, HSP90B1, AHSG, LILRA1,
RRBP1, CD247, BGN, PSMB10, NR0B2, CD72, GPR4, PLXNC1, PIK3CD, HBD, FLNC, FADD, MN1, ATG5, TGM1, APOBEC3A, TSKU, SDHD, EBI3, CD300E, USF2, POR, ADORA2B, LPCAT3, SAA4,
ROCK1P1, IGLV2-14, MASP1, ZNF85, ICOSLG, TAPBP, SNHG12, CRK, DCD, SIGLEC15, PMAIP1, BDNF, TICAM1, CORO1A, TFG, RSAD2, NGFR, FCGR1CP, NR1H4, SOCS2, CYP2E1, TSN, IL31RA, GLS, PNPLA2,
YARS1, ATRN, CNPY4, SVIL, IL17RB, SPHK2, PLIN3, PIK3CB, SPIB, LRRC3, RASD1, IRF2, DEFA6, CLEC11A, ACTA1, POLDIP3, ARHGEF12, IMPDH1, CNPY3, PAX5, FXYD5, MAP3K7, BCHE, IL27RA, LRG1,
PIDD1, SCAF11, SHPK, HSPG2, OPRM1, HOXD9, EHF, SPIC, ARL14, PTPN9, ART4, FDFT1, H4C3, H4C2, H4C1, H4C6, H4C5, H4C4, H4C12, H4C11, H4C9, H4C8, GNAQ, H4C15, H4C14,
SOCS7, H4C13, H4C16, CASP4, SSC5D, CYLD, HFE, GJA4, SOCS5, NPC1, MX2, ELMO3, XBP1, IL3RA, UBE2L6, CD207, PRAM1, FGFR1, LILRA5, ADSS2, ADORA1, CSTA, SORD, PKLR, PREP,
C7, RNASE6, IFNL3, TGFB3, AVIL, EDNRB, SLC40A1, GNGT1, CDSN, CNOT2, PTS, ADAMTS13, DDOST, PRRC2A, CST4, GRP, STX1A, MARK3, PRODH, TPST1, TCN1, KDM6B, TOR2A, MIXL1, PTPRJ,
LAT2, PIAS1, FOLR2, NPM1, PAOX, GPX2, CLECL1, ANXA11, PDE4C, MARCO, NFKBIE, MECOM, PDGFC, ETS1, SLC3A2, C8B, PDE6D, GSK3B, TRPC6, CTSZ, PDGFA, WNT5A, FXYD1, LCP2, CENPV,
SECTM1, MGP, HPGD, NPRL3, CSK, GOLPH3, UNC93B1, CPNE2, ATG2B, PSTPIP2, KLK11, RAB12, GAL, FYB1, CCND1, RASGRP2, SELENOK, HK1, CILK1, CLEC4D, MCM8, PAEP, ANGPTL4, TNFRSF13C, MMP26,
JUND, ESR2, ELN, OAS2, KLHL27, TNFRSF11A, CDIPT, HOXA9, GPR183, PLA2G2D, CYFIP2, OLFM4, FBLIM1, ARHGDIB, CBS, TFCP2, CCL25, CSN2, ADIPOR1, KLHL25, UNK, SIGLEC10, SULT2A1, TRPC3, CLPS,
VLDLR, SNAP23, LY9, PDYN, SEMA4D, TBK1, CD82, FIP1L1, PGLYRP3, RAI14, CHRNA4, PLA2G15, TXNDC17, BECN1, MEIS1, NCKAP1L, TXNDC9, CCDC32, AIFM1, ART1, SUCLG2, RFC1, ANK1, PRSS3, HLA-DPA1,
CLEC12A, GH1, BPIFB2, IL21, MC3R, HAS2, DIABLO, LAT, PIK3C3, FAS, APOC2, CLEC2B, TRPC7, HSPA1B, MS4A1, PRSS21, MVK, CHIA, MMUT, TNFSF18, MLLT1, NR1I2, S1PR3, STAT5B, S1PR4,
GAB2, SMAD7, B4GALT6, BBOX1, NECTIN2, CH25H, NSF, PTPN1, OSMR, ADIPOQ, SLC9A1, KLRG1, XPO1, SCAP, FGL2, AREG, EPCAM, NAB2, SNX20, SERPINB8, TXNIP, GAST, ITGA3, ETS2, NEU2,
PSMB8, CRNN, FOSB, HMGN2, CDK2, QPCTL, ADK, TLN1, LALBA, MGAT5, FLOT2, NPPA, LILRA3, C1QB, MAP3K20, DDIT4L, TANK, TREML2, PROKR1, TCN2, HABP2, CPNE3, LY6E, PF4V1, DEXI,
CRYGN, SLC35C1, MMP28, MC1R, WARS1, CR2, FURIN, OCSTAMP, ACP5, TCIRG1, RUNX2, PTHLH, OSTM1, CLCN7, NLRC5, CNR2, ATP6V0D2, AP3M2, GPNMB, SH3BP2, SP110, FDPS, CEBPD, STX18, GDNF,
GPR68, P2RX4, EHD4, SIGLEC11, RPS6KA5, RBFOX3, SOST, TRIAP1, PPT1, BMP6, ATP6V0A1, PTPRO, ATF6, TFEC, AK5, IBSP, ANTXR2, IFIT1, MARCKSL1, SQSTM1, NES, DUSP1, KEAP1, KIRREL1, NINJ1,
SP7, GPAT3, SLC1A2, VSIG4, CYP27A1, GPLD1, NFATC2, TH, GLUL, ATF4, CASR, MAG, DEFB123, ADCYAP1, LRP5, COL1A2, DDX41, GPR18, RHPN1, SLC1A3, DTWD2, EFNB2, DUSP2, FEM1A, ENTPD5,
TAB1, FBXO9, EHD1, DKK1, FAU, ACOD1, RRAS2, GCH1, PGM3, CNP, OSBPL8, LPAL2, DDR1, TIPARP, ERN1, IREB2, AQP4, CLEC2D, PSEN1, ATP6V0A2, NFKBID, CAMK2B, TSHR, SYP, RHAG

Gene list: phagocyte
A cell, as a white blood cell, that engulfs and consumes foreign material, as microorganisms, and debris. (BRENDA Tissue and Enzyme Source Ontology, BTO_0001044)
